protein heterotetramerization
Mus musculus, Gene Ontology annotations

The formation of a protein heterotetramer, a macromolecular structure consisting of four noncovalently associated subunits, of which not all are identical.

Identifier: GO:0051290
Synonyms: protein heterotetramer assembly; protein heterotetramer biosynthesis; protein heterotetramer biosynthetic process; protein heterotetramer formation
Parent terms: is a protein tetramerization; is a protein heterooligomerization
Aspect: biological process
Evidence codes: IEA electronic annotation; IPI physical interaction; ISO sequence orthology; ISS sequence or structural similarity

Genes annotated directly (2):
- Rrm1 (ribonucleotide reductase M1): involved in, IPI with Rrm2 PMID:19176520
- Rrm2 (ribonucleotide reductase M2): involved in, IPI with Rrm1 PMID:19176520

Genes annotated directly: involved in, ISS; IEA; ISO (10):
- Cbr4 (carbonyl reductase 4)
- Cpsf6 (cleavage and polyadenylation specific factor 6)
- Cpsf7 (cleavage and polyadenylation specific factor 7)
- Farsa (phenylalanyl-tRNA synthetase, alpha subunit)
- Farsb (phenylalanyl-tRNA synthetase, beta subunit)
- Hsd17b8 (hydroxysteroid 17-beta dehydrogenase 8)
- Krt1 (keratin 1)
- Nudt21 (nudix hydrolase 21)
- Pkd1 (polycystin 1, transient receptor potential channel interacting)
- Pkd2 (polycystin 2, transient receptor potential cation channel)

Genes annotated directly: involved in, ISS; ISO (4):
Gria3 Grin1 Grin2b Krt10
